Organism: Homo sapiens
Source: ChEA3 tissue library, endocrine glands
Content: genes co-expressed with the factor in samples of this tissue

Co-expressed genes (300):
CD200 HLA-C EPSTI1 PARP12 RP11-64B16.2 HLA-F SIGIRR CD300E B2M CCR5 CLEC14A WIPF3 MPZL2 CDX1 STAT1 TYMP SLC67A1 STAT6 HLA-B RSAD2 DDX60 HLA-DOA GZMA CXCL9 HLA-A
OSTF1 ABHD17A CCL8 EHMT2 SLFN13 HLA-DPB1 TAP1 FLOT2 SEMA4C BHLHE40 LBH UBXN1 PAGR1 AC006116.27 APOL1 RP11-1094M14.8 GYPE FRG1GP TCIM HLA-DQB1 HLA-DPA1 LPAR2 STING1 CLSTN3 TMC4
RBM46 THAP8 SLC7A3 PRKD2 CIMAP1B HLA-DQB2 PLEKHH3 SLC22A31 OSBPL5 PDIA3P1 ANKH DDO SPINK2 CD8A OLR1 CD2 CD40 HEY2 MXRA5Y TRGC2 RP11-270C12.3 GZMH BLVRA DPPA3 SYTL1
BIK EPS8L1 CD86 GZMK DNASE2 REC8 BAG1 GCNT4 PDCD1 CHMP4B HLA-E ARHGEF1 CXorf65 TRBV20-1 TRIM71 TRBV4-1 ZNF723 MAU2 CCNDBP1 CACFD1 SF3A1 CNKSR1 YBX2 VWA1 TRBV9
PKP2 DHRS1 KRTCAP3 ITPRIPL1 DMTN TNFSF13 USF1 LGALS3 CAPG LSR BTBD6 DENND1C STK33P1 RAMP2 SH2B1 TIMM8AP1 RAB25 CHPF RING1 HLA-DRA HLA-DMB NKG7 TRGV10 VN1R1 HLA-DMA
SPINT2 MICAL1 ANKRD55 NUDT18 CCDC121 HECTD3 CLDN7 MAST4 ACY3 PARP9 TRGC1 CXCL14 ZMIZ2 TBCD VAMP8 CSNK1D KRT16P3 FUCA1 LYRM1 B3GAT2 MUC21 KRT18P25 UPF3B CCL3L1 TRAV12-1
GCKR KRT18P65 EEF1A1P31 SPINT1 TRBC2 YPEL3 STRA8 TLK2P1 RP11-726G23.12 ST14 RP13-492C18.2 INCA1 CTSZ TMC6 SEPTIN10P1 ZSCAN5B CTD-2132H18.5 RP1-321E8.5 CD1E TRBV2 IGLV4-69 KRT18P46 TRIM60P13 OR2R1P SLC25A14P1
OTX2 ST13P2 CYP2C19 PRR36 NUCKS1P1 CEP63 ESRRB SHROOM1 DDX4 KRT18P16 AC005255.5 PPARD C1QTNF5 RP11-292B8.2 KCNJ2 TRAV21 PDLIM1 THAP11 DAW1 MACC1 TRBC1 CD300LF WIPF1 PCSK1N MLLT6
CSNK1E TPTE2P3 CCL3 LTB PLD2 RAB11FIP1 KCNS3 ATF6B APOOP5 KRT18P55 OGFOD3 F8A1 GSDMD GRK2 SVIP GID8 IGLV7-43 TERF2IP IGLV1-47 EMB ATF4P3 PPM1M TRAV38-2DV8 MAP3K11 TEX14
WHR1B RP11-462B18.1 HPN GPAT2 ZFP36 UBD AC092718.1 PRCP GGA3 PRR14 AK4P6 CFI KRT18P38 PTMS TMEM74B MEIOB PRSS23 TNFRSF4 CD3E TCEAL3 OR13A1 RP11-50D9.1 NKD2 PHF11 HNRNPH2
FABP5P11 CAMK2B ITGB4 ZNF395 ABCA7 TRBJ1-6 TRAV8-6 DUSP6 SYT17 ABTB1 NEDD9 IFIT3 IRF1 CAPNS1 CD74 OR51E1 CD9 CLDN4 CIMAP3 SAT1 ARHGEF26 IFI6 APLNR NFIX PAX5
RP11-686D22.10 CD7 CTSE CRIP3 SSH3 EZHIP SMIM14 EXOC1 AC138645.2 RP11-270M14.1 SPATS2L EMC10 ZC2HC1B IGLV9-49 HFE FOXF1 COL8A2 GNAI2 RBP7 SERPING1 SYNGR2 EIF2AK1 MLLT3 IL2RG TRIM69

Transcription factor: IRF9 (interferon regulatory factor 9)
